Organism: Homo sapiens
Source: miEAA, miRWalk GO mature

microRNAs (3):
hsa-miR-26b-5p hsa-miR-27b-3p hsa-miR-335-5p

microRNA set: GO0008395 steroid hydroxylase activity
